Transcription factor: THAP7 (THAP domain containing 7)
Species: Homo sapiens
Database: ChEA3 tissue library, circulatory
Content: genes co-expressed with the factor in samples of this tissue

Co-expressed genes (300):
CDPF1, OGFOD2, THAP3, NDUFS8, NUBP2, SELENOO, CTU1, MON1A, HAGHL, ZBTB48, TRADD, PANK4, CXXC1, ATG4B, COMMD5, SHARPIN, SMPD2, ALKBH4, TFPT, ELP5, RPP25L, NMRAL1, RBM42, CCDC102A, ZDHHC12,
PEPD, SLC2A8, IDH3G, ZGPAT, GPS1, DGCR6L, ZNF787, OXLD1, LIME1, TMUB1, BBLN, ST6GALNAC4, BORCS8-MEF2B, ZFTRAF1, COMTD1, B9D1, C16orf95, MRPL2, THOC6, CSNK1G2, TMEM161A, FASTK, DDX49, CCDC51, TRMT2A,
PIN1, MTX1, ARMC7, CLPP, CCDC106, JMJD8, MLST8, CPTP, TMEM177, TRABD, B3GALT6, ANTKMT, STK16, GAMT, MRPL38, RFNG, DUS1L, ABHD8, FLYWCH2, PRR7, PGAP2, BCAT2, POMT1, PAXX, YDJC,
RABGGTA, ZNF517, TPGS1, ZNF446, DRG2, SARS2, ZNF837, UBL4A, MRPL28, NME3, TMEM187, KCTD17, ENDOG, MCAT, APRT, SSNA1, SDHAF1, GEMIN7, CDK5, TEX264, STUB1, ZFAND2B, ZNF653, ADAT3, ABHD16B,
ZNF707, GLI4, BAD, NELFB, STK11IP, BCS1L, MPND, PEX16, FDXR, ENKD1, THAP4, PGP, RGS19, ARAF, MUTYH, SLC25A11, MOSPD3, TOR2A, ECH1, FBXL15, ERCC1, SLC45A1, PRPF31, AKR7A2, ATP5F1D,
GUK1, SIRT2, ZNF775, FAM50A, MRPL43, PPP1R35, OTUB1, SLC75A1, MRPS34, CEP131, TRAF2, NAA80, ABCB8, TRAPPC14, RPUSD1, ESS2, STARD10, TMEM11, PEX14, ALKBH7, ZNHIT2, MACROD1, PUSL1, CCDC22, TMEM54,
LENG1, SLC66A2, POLR2E, AGTRAP, CHMP6, SIRT6, SLC66A1, HYAL3, NAT14, TP53I13, SLC25A39, KAT2A, PAOX, MRPL41, MOB2, NR2F6, DCXR, ATG4D, MAP2K2, OGFOD3, TSEN34, JMJD7, DXO, PPM1J, RITA1,
TUSC2, C1orf159, SIRT7, ZNF580, PEX11G, NR1H2, E4F1, ZNF771, CPSF4, KIAA2013, KDM8, ISOC2, VPS37D, MAP1LC3A, TPRN, GFER, PEX10, FBF1, DALRD3, UNC119, LRRC20, PEX39, LRFN4, NLE1, TARBP2,
RHOT2, CHLSN, QTRT1, FAM174C, CLTB, FPGS, MCRIP1, RHBDL1, TUBG2, NAGPA, R3HCC1, GPR137, C8orf82, MIGA2, TMED1, TMEM222, NTMT1, AAMP, PPP1R37, GAS2L1, SMIM29, CCS, CCDC124, NDUFB11, HACL2,
SH3GLB2, YIF1B, TAF6L, WRAP73, SLC10A3, DNASE1L2, FO538757.1, DNAL4, RUSC1, RING1, LRRC14, PPCDC, DECR2, TAFAZZIN, NPEPL1, ATP6V0E2, TCF25, RECQL5, ACD, ABCF3, MZT2B, RAC3, PIH1D1, U47924.6, PIP5KL1,
HSD17B1, SLC39A3, GCAT, ABHD14A, MRPL4, CBX8, SNORC, POLRMT, NME4, CYSRT1, TAB1, ZFPL1, FDX2, RHBDD3, FZR1, MIIP, OVCA2, SPATA2L, KLHL17, CCDC137, ETV2, MED11, LRRC45, UBALD1, ZNF768,
DRC4, CTU2, B4GALT3, SCO2, COPE, DDT, RFXANK, WDR18, PICK1, ZNF865, RP4-583P15.15, POP7, GALK1, PTDSS2, KRI1, SLC2A4RG, TMUB2, IKBKG, FAHD2A, TSR3, CENPT, SH2B2, WDR46, KATNB1, VPS28
